scrambling
Homo sapiens, Harmonizome dataset GeneRIF Biological Term Annotations

Set type: biological term
Association: gene-biological term associations from literature-supported statements describing functions of genes
Measurement: association by literature curation

Genes (9):
- ITGB3 (integrin subunit beta 3)
- PLSCR1 (phospholipid scramblase 1)
- PLSCR2 (phospholipid scramblase 2)
- F2 (coagulation factor II, thrombin)
- ANO6 (anoctamin 6)
- VEGFA (vascular endothelial growth factor A)
- ITGA2B (integrin subunit alpha 2b)
- FASLG (Fas ligand)
- SOD1 (superoxide dismutase 1)
